atrioventricular septal defect 4
Homo sapiens, Rat Genome Database disease ontology annotations

An atrioventricular septal defect that has material basis in heterozygous mutation in the GATA4 gene on chromosome 8p23.1.

Identifier: DOID:0061397
Synonyms: AVCD4; AVSD4
Parent terms: is a atrioventricular septal defect
Evidence codes: IAGP association of genotype and phenotype

Genes annotated directly (1):
- GATA4 (GATA binding protein 4): IAGP from OMIM; IAGP from ClinVar PMID:12845333; IAGP from ClinVar PMID:15863664; 28 more
